Transcription factor: ZNF879 (zinc finger protein 879)
Species: Homo sapiens
Database: ChEA3 tissue library, skin
Content: genes co-expressed with the factor in samples of this tissue

Co-expressed genes (300):
AC009474.1, RP11-132J14.3, CASP5, PTGES3P4, RPL26P9, SPATA46, RP11-344N17.9, RP11-27I1.6, FAM8A6P, ALG1L8P, RP11-576N17.4, AC004987.9, CLK2P1, RP11-365D23.2, RP3-418A9.3, PFN1P11, RP11-350E12.5, FAHD2P1, RP11-584P21.4, ERMAP, HMGB3P9, TRAPPC2P2, ZNF132, RPL34P21, RPL23AP50,
RP5-874C20.8, TIMM9P1, RFESDP1, CYP24A1, GOLGA6L16P, SETP4, RP11-122L4.2, RP11-326C3.16, RAB5CP1, AC074121.4, RP11-435F17.3, RP11-501C14.9, RP11-269G24.7, RP11-169K17.2, RP11-85D18.1, LIG4, ATP5MGP4, METTL24, RPL31P3, RP11-498D10.8, ALG1L15P, NRBF2P1, HNRNPA1P64, NAP1L1P2, BMS1P13,
NDUFA9P1, HSPE1P27, RP5-1053E7.3, RP11-744H18.1, RP11-1021N1.1, RP11-2H8.4, FAHD2CP, ZNF438, RP4-654H19.2, RUNX1T1, RP11-382M14.1, RP11-72B4.2, RP11-317G22.2, RP1-309K20.6, SNCAIP, RP11-115C21.4, GSTM4, RP11-70F11.2, ZFX, AL365181.1, SLC38A4, MTCO3P13, FECH, AC013403.13, RP11-266L9.4,
TAS2R20, RNF14, SFTPD, CCL7, NOXRED1, PLCL1, CHRM2, WDR44, CYCSP34, CTD-2377D24.2, CYCSP28, RP11-734C14.2, LYPLA1P2, RP11-271K11.5, HSPE1P26, TUBA8, RPL7P18, OOSP1P2, RP11-19G24.1, BRS3, NDUFB1P1, RP11-140L24.3, RP11-29H23.6, HMGN2P22, RP11-69M1.3,
AC020550.7, MORN1, RNF7P1, RP11-11C20.1, BICC1, RP11-165N19.2, RFESD, ZNF586, PFN1P10, RP11-1166P10.6, HARS2, MSANTD2, FRAT1, RP11-861E21.3, KCNE3, PGPEP1L, OCLM, ARL17B, CTD-2342I9.1, AC019097.7, RP11-568K15.1, PARP4P1, RPL23AP25, RPL18AP8, RP11-578F21.3,
PGAM3P, TAF1B, SLC66A1LP, FDPSP6, BMP8A, DUX4L46, HMGB3P2, AP000436.4, GYG1P1, PPIL1P1, AC018892.9, SLC4A4, CPSF4L, RP4-728D4.3, DCAF13, PEX2, RP11-5G18.2, CCT6B, RP11-136C24.3, RPL21P33, RP11-445O16.2, AC108039.3, RPL30P3, CH17-262O2.1, TIMM8AP1,
RPSAP55, SEC22A, TPTE2P3, RP11-277I20.2, YWHAEP1, RP3-391O22.3, RPL10P3, RP3-449O17.1, RP11-445P17.5, ASS1P9, TIMM21, COX4I1P2, CYCSP22, OR2H2, RPL12P21, ZNF266, RP11-562A8.1, RPS24P1, NAA15, CHORDC2P, TTC8, ZNF614, RP11-254G11.1, ZFP37, RPL23AP8,
AC096664.1, PPIAL4D, C18ORF21, CALM2P1, RP11-534L20.4, AQP11, SRIP3, RPL21P133, ZG16, RBMY2FP, AC023908.1, AC006011.4, REXO2, RPS3AP40, CTSE, ECHDC1, NSFP1, WHAMMP3, CTD-2026D20.3, RP11-114H7.1, AP5M1, C1QTNF9, NPHS1, RP11-492M23.2, CYCSP26,
VLDLR, RP11-1012A1.4, RPL26P19, AEBP2, MYL12BP2, NBPF13P, RPS27P15, OSTCP1, CYP21A1P, RP11-409C19.2, TBX6, ARB2A, ALDH1A1, CRYGS, ASS1P11, SNRPEP2, AC006539.6, CTA-268H5.9, NPM1P12, XX-CR54.1, RPL19P20, TEX38, TMEM260, TMEM33, RP11-706O15.8,
IFNW1, RP5-1056L3.3, CRYZL1, CYCSP25, LY96, ACTR3C, SLC30A7, FAM204CP, TMEM60, PSMD10, SNX29P1, HNRNPA1P39, PPIEL, HOXD11, RP11-133K1.1, RP11-793H13.12, PSMG2, RPS7P4, RGN, PRDX2P1, STAMBPL1, NAP1L5, FMO4, NPM1P6, ADPRM,
PSG10P, OTOA, UBE2D4, RP11-299L17.1, TEFM, WDR41, ZNF529, DCAF4L1, CYP3A43, RPL21P110, TAF9, CYP8B1, PRKAR2B, AC016724.6, RP13-15M17.1, RPL15P21, NOAZFP, ZNF252P, IPO8P1, RP11-466F5.6, RP11-259P15.1, CTD-3035D6.1, RP11-7G12.1, CTD-2014B16.2, RP11-49K24.6,
CEP20, RPL3P13, ZNF174, MOB1A, GOLM2, RPL23AP71, NRBF2, CACUL1, KLKP1, ING1, POGLUT1, RP11-405L18.4, RPL7P37, GTF2A2, RP11-44N12.4, AC009414.1, EEF1GP8, OR9Q1, DNAJC3, RPSAP24, RP11-483G21.3, RP11-467I20.3, RP5-854E16.2, MEIOC, FTLP5
